Organism: Homo sapiens
Source: Enrichr library PanglaoDB Augmented 2021
Set type: marker genes of a cell type
Resource: https://panglaodb.se/

Genes (111):
- ENAH (ENAH actin regulator)
- ONECUT2 (one cut homeobox 2)
- TEAD1 (TEA domain transcription factor 1)
- DLX1 (distal-less homeobox 1)
- MSI1 (musashi RNA binding protein 1)
- ISL2 (ISL LIM homeobox 2)
- DLL3 (delta like canonical Notch ligand 3)
- LYPD6 (LY6/PLAUR domain containing 6)
- RBFOX2 (RNA binding fox-1 homolog 2)
- C2CD4C (C2 calcium dependent domain containing 4C)
- FOXD3 (forkhead box D3)
- FJX1 (four-jointed box kinase 1)
- MPP2 (MAGUK p55 scaffold protein 2)
- CSPG5 (chondroitin sulfate proteoglycan 5)
- FGF1 (fibroblast growth factor 1)
- LHX3 (LIM homeobox 3)
- FHOD3 (formin homology 2 domain containing 3)
- KIF7 (kinesin family member 7)
- NGFR (nerve growth factor receptor)
- GBX2 (gastrulation brain homeobox 2)
- TMEM198 (transmembrane protein 198)
- HOXC8 (homeobox C8)
- SRRM3 (serine/arginine repetitive matrix 3)
- FOXD1 (forkhead box D1)
- NR2F2 (nuclear receptor subfamily 2 group F member 2)
- ZIC2 (Zic family zinc finger 2)
- LHX9 (LIM homeobox 9)
- TUBB3 (tubulin beta 3 class III)
- ARHGAP39 (Rho GTPase activating protein 39)
- LINGO1 (leucine rich repeat and Ig domain containing 1)
- MNX1 (motor neuron and pancreas homeobox 1)
- FOXO6 (forkhead box O6)
- SEZ6L2 (seizure related 6 homolog like 2)
- MID1 (midline 1)
- EVX2 (even-skipped homeobox 2)
- SAMD11 (sterile alpha motif domain containing 11)
- SLC26A10P (solute carrier family 26 member 10, pseudogene)
- EFNB3 (ephrin B3)
- SP9 (Sp9 transcription factor)
- MEIS3 (Meis homeobox 3)
- HOXD13 (homeobox D13)
- HOXD3 (homeobox D3)
- BARHL2 (BarH like homeobox 2)
- APLP1 (amyloid beta precursor like protein 1)
- ISL1 (ISL LIM homeobox 1)
- ADGRB2 (adhesion G protein-coupled receptor B2)
- ARHGEF25 (Rho guanine nucleotide exchange factor 25)
- HOXC9 (homeobox C9)
- VPS37D (VPS37D subunit of ESCRT-I)
- VGF (VGF nerve growth factor inducible)
- HOXC6 (homeobox C6)
- NKX6-1 (NK6 homeobox 1)
- C1QL4 (complement C1q like 4)
- DLX2 (distal-less homeobox 2)
- TMEFF1 (transmembrane protein with EGF like and two follistatin like domains 1)
- CSNK1E (casein kinase 1 epsilon)
- CHAT (choline O-acetyltransferase)
- HMX1 (H6 family homeobox 1)
- BCAR1 (BCAR1 scaffold protein, Cas family member)
- MEX3A (mex-3 RNA binding family member A)
- HSPA12A (heat shock protein family A (Hsp70) member 12A)
- NKX3-2 (NK3 homeobox 2)
- IGDCC4 (immunoglobulin superfamily DCC subclass member 4)
- TMEM132A (transmembrane protein 132A)
- SIM1 (SIM bHLH transcription factor 1)
- FAM131C (family with sequence similarity 131 member C)
- RIMS4 (regulating synaptic membrane exocytosis 4)
- EVX1 (even-skipped homeobox 1)
- DRD2 (dopamine receptor D2)
- POU3F2 (POU class 3 homeobox 2)
- TMEM59L (transmembrane protein 59 like)
- CERS1 (ceramide synthase 1)
- HOXD8 (homeobox D8)
- TUBB2B (tubulin beta 2B class IIb)
- CDK5R2 (cyclin dependent kinase 5 regulatory subunit 2)
- FAM171A2 (family with sequence similarity 171 member A2)
- B4GALNT1 (beta-1,4-N-acetyl-galactosaminyltransferase 1)
- COL2A1 (collagen type II alpha 1 chain)
- RCOR2 (REST corepressor 2)
- CHRNA3 (cholinergic receptor nicotinic alpha 3 subunit)
- SPSB4 (splA/ryanodine receptor domain and SOCS box containing 4)
- LHX1 (LIM homeobox 1)
- IGFBPL1 (insulin like growth factor binding protein like 1)
- EPHA8 (EPH receptor A8)
- PCGF2 (polycomb group ring finger 2)
- NKAIN1 (sodium/potassium transporting ATPase interacting 1)
- PFN2 (profilin 2)
- CBARP (CACN subunit beta associated regulatory protein)
- CITED1 (Cbp/p300 interacting transactivator with ED-rich tail 1)
- LBX1 (ladybird homeobox 1)
- CDR2L (cerebellar degeneration related protein 2 like)
- VAX2 (ventral anterior homeobox 2)
- AADAT (aminoadipate aminotransferase)
- EN1 (engrailed homeobox 1)
- RAC3 (Rac family small GTPase 3)
- STC2 (stanniocalcin 2)
- VSX2 (visual system homeobox 2)
- PHF21B (PHD finger protein 21B)
- PITX2 (paired like homeodomain 2)
- ABCG4 (ATP binding cassette subfamily G member 4)
- FZD7 (frizzled class receptor 7)
- NR2F1 (nuclear receptor subfamily 2 group F member 1)
- CKB (creatine kinase B)
- EN2 (engrailed homeobox 2)
- C1QL1 (complement C1q like 1)
- TENM3 (teneurin transmembrane protein 3)
- EFNA2 (ephrin A2)
- TFAP2A (transcription factor AP-2 alpha)
- FKBP10 (FKBP prolyl isomerase 10)
- PRPH (peripherin)
- GLI2 (GLI family zinc finger 2)

Gene list: Motor Neurons
